Gene set: histone mRNA metabolic process
Species: Homo sapiens
Database: Harmonizome dataset GO Biological Process Annotations 2025
Description: The chemical reactions and pathways involving an mRNA encoding a histone. (Gene Ontology, GO_0008334)
Link: http://amigo.geneontology.org/amigo/term/GO:0008334
Set type: biological process
Association: gene-biological process associations from curated gene annotations
Measurement: association by literature curation

Genes (24):
ATM CPSF2 CPSF3 DCP2 ERI1 EXOSC10 EXOSC4 LSM1 LSM10 LSM11 MBLAC1 MTPAP NCBP1 NCBP2 SLBP SSB TENT2 TENT4B TUT1 TUT4 TUT7 UPF1 XRN1 ZNF473
